# positive regulation of renal water transport (GO:2001153)

Organism: Homo sapiens
Source: miEAA, GO Annotations indirect mature

microRNAs (1):
hsa-miR-26b-5p
